Set: spasticity
Species: Homo sapiens
Database: Harmonizome dataset HPO Gene-Disease Associations
Description: A motor disorder characterized by a velocity-dependent increase in tonic stretch reflexes with increased muscle tone, exaggerated (hyperexcitable) tendon reflexes. (Human Phenotype Ontology, HP_0001257)
Link: http://compbio.charite.de/hpoweb/showterm?id=HP:0001257
Set type: phenotype
Association: gene-phenotype associations by mapping disease genes to disease phenotypes
Measurement: association by data aggregation

Genes (290):
ATP13A2 L1CAM SPG11 RAB27A B4GALNT1 SEPSECS PAFAH1B1 SPG21 SIGMAR1 STXBP1 LIAS COL4A1 WWOX KIF5C CYP27A1 NPC2 RARS2 SOX10 GLB1 ALS2 C19orf12 GALC GJA1 NT5C2 XPA
EIF2B3 KIF1A POLR3A PQBP1 RETREG1 AASS GCDH MFN2 RTTN ZFYVE27 TARDBP SLC25A12 RAB3GAP1 PAX3 SLC16A2 TTC19 RAD50 ERCC6 NDUFAF3 KCNA1 GJC2 CLP1 TIMM8A GAD1 TMEM67
ATL1 ARNT2 CTSD TSEN54 ARSA NDUFA1 NUBPL TUBB3 BICD2 NDUFAF2 COASY GLYCTK NEXMIF LMNB1 MRPS22 ZNF335 AP4M1 FBXO7 HSPD1 SPR MECP2 ARG1 PNPLA6 TYROBP OPHN1
SPTAN1 ASNS ALDH3A2 ALG11 KIF1C REEP1 NDUFA11 SLC17A5 TREX1 RNASEH2C BCS1L AARS2 CYP7B1 PDHA1 ERLIN2 AFG3L2 PNP AP4S1 PHGDH ZFYVE26 ZC4H2 SCN2A ELOVL4 ACP2 FLNA
CRLF1 MAN2B1 NPC1 STUB1 EZH2 DARS1 NDUFA12 SLC2A1 L2HGDH SERAC1 HSD17B10 NDUFS4 NDUFAF1 GBA1 MARS2 SUCLA2 MRE11 GSS DDHD1 ITM2B COX15 SURF1 NDUFA10 EIF2B2 NDUFS2
PSEN1 WDR45 DNMT1 KIF2A NAA10 KDM5C NDUFS8 TUBA1A WASHC5 TECPR2 PDHX RAB18 MCCC1 GFAP SOX2 LYRM7 SPAST CYP2U1 RPGRIP1L DHCR24 PLCB1 EARS2 SLC6A8 MCOLN1 DARS2
ASPA COX10 NDUFS1 PSAP NDUFAF4 AIMP1 PPT1 SLC25A22 TAF2 NDUFAF6 HPRT1 WDR62 FOXG1 SETBP1 FTL SDHA SPTBN2 MOCS1 FOXRED1 EIF2B5 EIF2B1 PLP1 TUBG1 NDUFB3 ROGDI
ZNF592 SLC33A1 PLA2G6 KCNQ2 REEP2 ADSL SACS ABCD1 SMPD1 HEPACAM CTC1 EIF2B4 ATXN7 RNASEH2A POLA1 PRNP ARX CCT5 ABCC8 KANK1 MTRFR CC2D2A TBC1D20 ATRX EDNRB
ATXN2 GFM1 SPG7 NDE1 RANBP2 AMPD2 NDUFS6 TUFM COL4A2 AMACR ATXN8OS NDUFS3 FA2H ATP6AP2 AP4E1 CYB5R3 ABHD12 MLC1 TPK1 TPI1 CSF1R NDUFAF5 SOD1 PFN1 SPART
MTPAP NUP62 STAMBP CLIC2 NDUFS7 ATXN1 MED17 NDUFV2 RTN2 NDUFA9 OPA3 AUH JAM3 NIPA1 CTNNB1 GAN TTR AP4B1 MOCS2 SLC30A10 FUCA1 RPIA SDHAF1 NDUFV1 DYNC1H1
NAGA IFIH1 TUBB4A DDHD2 PEX7 AGA ANG KIF5A BSCL2 VAMP1 SLC25A15 NDUFA2 OCLN NALCN SUMF1 KCNT1 IKBKG NDUFB9 VPS53 AP1S2 GBA2 ATXN8 POMGNT1 CHMP1A PANK2
HTRA1 EXOSC3 AP5Z1 HSD17B4 ERCC2 SIL1 NSUN2 ATXN3 CACNA1D TREM2 ANK3 WASHC4 RNASET2 CASK MTO1
